dauer pharynx morphology variant
Caenorhabditis elegans, WormBase phenotype annotations

Variations in the form or composition of the mouthparts at the anterior end of the digestive tract during the dauer stage, compared to control.

Identifier: WBPhenotype:0001552
Parent terms: is a pharyngeal morphology variant; is a dauer body morphology variant

Genes whose perturbation gives this phenotype (1):
- cut-1 (Cuticlin-1): (RNAi) WBPaper00025242
